# regulation of dendrite development

Organism: Sus scrofa
Source: Gene Ontology annotations
Aspect: biological process
Evidence codes: IBA biological aspect of ancestor; IEA electronic annotation; ISS sequence or structural similarity

Any process that modulates the frequency, rate or extent of dendrite development.

Genes annotated directly (2):
- SEZ6 (seizure related 6 homolog): involved in, IBA
- RHOA (ras homolog family member A): involved in, ISS

Genes annotated directly: involved in, IEA (6):
- CAMK1D (calcium/calmodulin dependent protein kinase ID)
- CAMSAP2 (calmodulin regulated spectrin associated protein family member 2)
- CSMD3 (CUB and Sushi multiple domains 3)
- DGKG (diacylglycerol kinase gamma)
- MARK1 (microtubule affinity regulating kinase 1)
- RAB17 (RAB17, member RAS oncogene family)

Further genes annotated to more specific terms (36):
ADGRB3, ANKRD27, BCL11A, BMP7, CAPRIN1, CAPRIN2, CDKL3, CUL7, CUX2, DAB2IP, DPYSL5, EFHC2, FBXW8, GORASP1, GPRASP3, HECW1, HECW2, KCTD12, KIAA0319, LOC100511379, LZTS1, NEDD4, NEDD4L, OBSL1, PACSIN1,
PAFAH1B1, PTN, RAB21, RAP2A, RAP2B, RAPGEF2, SARM1, SEMA4D, SS18L1, TNIK, ZNF296

Identifier: GO:0050773
Parent terms: is a regulation of neuron projection development; is a regulation of developmental process
Regulates: regulates dendrite development
Child terms with annotated genes: regulation of dendrite morphogenesis (28); positive regulation of dendrite development (4); negative regulation of dendrite development (4)
